MAFF (MAF bZIP transcription factor F)
Homo sapiens, ChIP-Atlas target genes

Method: ChIP-seq peaks within 1 kb of the transcription start site, averaged over public experiments; at most 1,000 genes are listed

Genes ranked by mean peak score (1000):
SULT1A4, SULT1A3, RABL3, HAO2, GRB10, NFIA, ST3GAL5, BEND7, LBR, MCMBP, CWC27, RESF1, ARRDC3, STYK1, MRO, SECTM1, TTR, PGCKA1, ZNF3, GPR146, LOXL3, DOK1, AFF1, TMEM243, SCAND1,
MAFG, VPS37A, CNOT7, GDI2, SULT1A1, IFRD1, SELENOP, RNF5, AGPAT1, PARP1, OR2F2, TSHR, SULT1A2, CREBZF, APOBEC3A_B, APOBEC3A, ELF2, LRRC58, MDC1, AHCYL1, SLTM, PF4V1, PCYOX1L, POLR3G, GSTA1,
CPEB4, NQO1, MTRNR2L2, VIM, TMEM37, FBXO4, SLC26A1, JPT2, COX16, ANXA11, TLN2, FECH, MANBA, PCNP, MFAP3L, TYMSOS, CDK12, MYOT, LRP1B, GRHL3, MECOM, SLC7A11, JHY, GSTA2, ABCB6,
H2BK1, TRIM16L, NPC2, ISCA2, AGO3, MGAT4C, KRT6C, PIK3R1, SELENOK, CDK19, GCLM, CXCL13, LOC388282, ALDH1B1, ABLIM1, OR2T10, MAP1LC3B2, TXNRD1, MTRNR2L8, TALDO1, OR1J1, TUBB, SPOPL, EGLN3, LSM8,
NUF2, SENP7, QRICH1, ARSG, SLC37A4, TK2, SEPTIN12, IL15, DUSP14, IKBKG, ERCC6L2, CASP9, KAZN, SLC7A8, ME1, SNX24, SLC16A6, CD59, CCL8, RGPD2, RGPD1, IGF1, RNF212B, BCKDHB, PPP1R3E,
RPL12, LRSAM1, PSMD5, PRDX1, SPRTN, EXOC8, DENR, AMBP, WASHC4, SMIM22, FKBP9, TEAD1, CKLF, CARD8, PI4K2A, PLA2G4A, CKLF-CMTM1, MLH1, EPM2AIP1, H4C16, AHSG, TCF4, JAML, TRMT112, PRDX5,
DCP1A, EXOC4, MAPK14, CDC5L, ASPA, ANXA4, AAK1, CAST, RABGGTA, TRPV3, NOCT, MSANTD3, KIAA0408, RXRA, RFLNA, TMEM209, RPS11, PIP4P1, RPL10A, ATG2B, AXIN2, NUMA1, LRTOMT, THUMPD3, CC2D1B,
NR1I2, ARL5A, SPIDR, NDUFAF4, KLHL32, IL6, BANP, CNOT10, MTRNR2L9, LUC7L, OSBPL8, UGT2B7, GZF1, AIG1, SPTA1, COQ8B, UNKL, EEF2, TMEM18, NSUN3, FRMD5, DHFR2, PHKB, ITFG1, ZBTB20,
MAP2K2, TMEM217, TBC1D22B, POLR3E, ANK1, TRMT5, SLC38A6, WWP2, KRT39, TRMT1, OR4K17, TJP2, PLEKHG1, UBOX5, FASTKD5, RFFL, ERGIC2, SLC25A11, RNF167, CLPB, STXBP4, COX11, ARF3, XPC, LSM3,
GPSM3, PSMB5, RASAL1, SMG5, RPL17-C18orf32, RPL17, AKAP6, SLCO1B3-SLCO1B7, MAPK1, BTBD10, GAB3, UGT1A1, LUC7L2, RTCA, MIA2, KATNB1, TAMM41, PRR5, PAPSS2, GLIPR1L2, WDR81, HLA-E, NAA60, GSTA4, AEN,
POC5, NTNG1, CLCF1, TRAFD1, NEBL, MRPL35, IL4I1, CDC20B, PUM3, TEX19, SEC24C, H2BC3, LYPLA1, PSMC5, FTSJ3, SIRT4, SERPIND1, FNDC3B, CAND1, PSME3IP1, INTS10, PDE4D, CASP10, PBLD, HNRNPH3,
QSER1, ENKUR, EIF3A, MAPRE2, TUBGCP5, MTMR2, ARHGEF9, TCAF2, EPRS1, DHRS9, ARHGEF3, NDUFAB1, H4C8, RPS19, MR1, NCAPG, SEC14L1, DOHH, COASY, PSMC2, TIPIN, TXN, SLC35E2A, CHAF1A, ASXL1,
B4GALT6, KCNJ12, PPP1R14D, SEMA4C, PTPN4, RP1, CLEC7A, SLC5A12, ARL4A, SZT2, MED8, FOS, ACVR1, EEA1, RBM41, SLC35E2B, OR8G2P, SLC9C2, GTPBP1, IREB2, SORD, MTRNR2L10, BTN3A3, NAA38, CYB5D1,
SLC38A9, CLCN3, SLC41A2, BACH1, INO80, UHRF2, EIF4A3, STYXL1, SQSTM1, GALNT16, NCOA4, PDE4DIP, ZBED11, INO80B, CWC25, SGK2, H4C7, ATXN7, PPP2R2A, CDC25C, AMBRA1, PUF60, LACC1, CCDC122, BLMH,
CHRDL2, SF3B6, FAM228B, SLC25A27, CYP39A1, RTN4RL2, HOMER1, NAA35, ANKFY1, ASPM, DRC4, CHIT1, ZZZ3, RBM15, C3orf86P, PCGF5, MREG, C12orf57, CASP14, SUFU, CSTPP1, TREX1, OTOA, KLKB1, LIN54,
BPIFA1, TMCO1, ARCN1, RPS6KC1, TM2D2, ADAM9, OSGIN1, COX7B, EIF1AY, TTC23, LRRC28, PRPF18, GNAL, PRR7, ANKRD1, WDR74, PLA2G6, CCDC126, ZSCAN31, TAF4B, PRMT5, TADA3, ARPC4-TTLL3, ARPC4, USP8,
WDR73, RPS6, BCAS2, TAS1R1, NOL9, ADRM1, EED, FMN1, STK40, TBCA, STRIP1, COPB2, FGF11, ULK4, RRM1, SKA3, MRPL57, CAPN2, BTRC, TBK1, NREP, ALS2, SUPT5H, METTL1, PPP4R3B,
GHITM, FBXO40, CCDC80, ALX3, UACA, COX20, STX7, DYNLRB2, SSR3, FERMT2, ADI1, AP1AR, UMAD1, SRI, RTL10, GNB1L, ZNF543, PSMA3, SCAMP5, TSSK4, PRPSAP1, POFUT1, PLAGL2, CHID1, PIR,
ZNF75A, TIGD7, OR8D1, MTRNR2L6, DMTF1, SSX1, ACP6, SLC15A4, KLC1, FBXO16, DBF4B, AAAS, AFTPH, FKBP5, FLCN, METTL3, JAKMIP3, BRD2, FAM107B, C1orf198, MED1, CARD6, MYL4, RPL7A, P2RY6,
MED22, C6orf89, LRIG2, OR4F3, OR4F29, OR4F16, CLIC2, DAAM1, IQCF1, CHMP3, TAOK1, RCAN1, CASS4, ARHGAP32, ZNF484, SRCAP, LOC730183, DNAJC2, VAV3, IDE, LMBR1, TRAPPC2, OFD1, LAMC1, SFXN5,
ZNF24, ZNF335, HTATIP2, UQCRC2, SEC61B, ALG2, BICDL1, KEAP1, COQ9, CIAPIN1, TNFRSF8, EPB41L3, RFC5, H2BC8, H2AC8, ZNF516, ANKRD61, EHD4, OGFOD2, SULT2B1, GCNT3, TBC1D17, AKT1S1, TNFRSF21, GMCL2,
CDH2, CCT8, NBEAL1, MITF, MARCHF7, POLB, PMFBP1, ARHGEF10, CDON, RTN4, FMC1-LUC7L2, FMC1, CCDC34, NRDC, RPL19, USP54, SLC1A5, PRMT1, FSIP1, CDIPT, GPATCH3, TEC, MRPL24, SLC30A5, DBR1,
CIAO2A, POLG, LYVE1, CLDN25, YOD1, PFKFB2, SHPRH, ALDH4A1, TARDBP, CCNC, IMPG1, CCDC12, UEVLD, CLTC, L3HYPDH, RGS3, ZNF286A, TIAM2, DYSF, TBL1X, VWA3B, NCLN, FAM76A, CAMSAP1, UFD1,
H2BC4, H2AC6, CDC45, OR4F21, ZNF655, TCAIM, EFCAB11, ANKRD13A, RC3H2, BBS7, EPDR1, ANXA2R, TMEM150B, MAST2, BLVRB, AKR1B10, MSRB1, DSE, OR8B4, CRYM, CCKAR, TRIM38, EPHX1, EIPR1, MICOS10-NBL1,
MICOS10, ADHFE1, TLR6, LRRC47, NR1D1, ACTR1B, CFAP418, HERC1, SNX10, FRMD6, C3AR1, STAM, OR2J3, CRISP1, ZRANB2, UQCRH, LRRC41, SCP2, LGALSL, PHF12, SLC30A8, KRT10, TSPYL1, INSIG2, ALDOA,
PMVK, LRRFIP2, DPP9, PSMB6, PRKAG2, GNB2, ZSCAN2, AHSP, BRIP1, GMPPA, SCAF11, WDR77, CCDC186, ATP5PB, FAM135A, DCTN2, DNAAF3, AP5S1, UBP1, SCG3, PRKCI, CALN1, BATF2, TTC29, SUGP1,
MAU2, ATP6V0E1, KRT18, NRBF2, SS18L2, RAB21, SIGLEC9, HECW2, POLDIP3, WDFY3, SLC45A4, PSMA4, MDM2, GLUD1, FMO4, CASP4, UBE2D3, H2BC5, NOP14, GRK4, EIF2B3, CIBAR1, MMS22L, ANKRD40, TSR2,
THEMIS, PNN, ZBTB38, CEP350, C1S, ATP5MC2, ZBTB8A, UBXN4, SEC22B, PAPLN, FRRS1, FUS, DUSP13B, MRPS21, EVI5, SRGN, OR8B8, CC2D2B, SRSF10, TMX3, CCDC102B, SEC24D, PTP4A1, ZFYVE26, GABRR3,
TSPYL6, CDKN2C, OCA2, SND1, EPC1, RPL22, WASF2, OTUD6B, SNU13, ATF2, CLEC2B, TAF11, ANKS1A, KDM2A, NOL11, ANKAR, EIF3F, CHD4, MS4A12, GBP6, DNAJC27, TAF15, PPP1R15A, PCYT1A, NANP,
EIF4B, LRIF1, LRPPRC, DNTTIP2, C21orf58, MTIF3, RPAP3, DUSP21, GRWD1, SNAP29, PI4KA, ABHD4, COPS3, ELL, TMIGD3, ADORA3, JKAMP, EMC4, ETV5, UBAP1, GUCY1B1, OR8B2, EIF3B, TTC39A, TMEM9,
SUCLG2, MYG1, SETD3, GSTT2B, GSTT2, DDT, ATF6, PAXBP1, PSMD1, GABARAPL1, LSG1, TESK2, TDG, CCT5, ATPSCKMT, RPS8, COMMD6, WDHD1, SOCS4, RHBDD3, EWSR1, WDR12, TMEM259, TPT1, PURA,
CDV3, BAIAP2, TNPO2, RPS28, NDUFA7, POR, ZDHHC5, PTGES3, MTRNR2L1, LOC105372977, GNA12, ACY1, APOL2, STAU1, RNF113B, DDX27, BCL6, ZNF300, MRPS11, MRPL46, SACK1H, SEPSECS, PYGL, GPR39, SEPTIN7,
SEC22C, NKTR, GYPB, SF1, NDUFB1, CPSF2, TMEM167B, UFSP2, PRC1, OPA3, MRPS23, GRIPAP1, APOC1, ANKRD39, IKBKE, AURKAIP1, MT1X, AKAP11, JOSD2, STXBP3, RPL27, EEF1A1, NEDD4L, ERVH48-1, SLC13A3,
ARAP2, RIN3, PTP4A2, NNMT, LSM5, SUCO, NDUFB5, MRPL47, GIPC2, SRP19, MADD, ITIH4, RBBP5, PAPOLA, NME1-NME2, NME1, KMT2D, FAM117A, ACYP2, GPRC5B, ZFP91, LPXN, ETFA, C15orf61, SHF,
NR6A1, LOC101929372, FERMT3, ZFAND6, MIS18A, RPS7, ILF2, EPGN, DMAP1, KCTD14, ANXA7, ZNFX1, TLK1, FLVCR1, C6, PLN, ASNSD1, ASDURF, MEPE, KNL1, GAS2, NUDT13, DNAJB13, PSAP, OGA,
MAP4, ANO6, MAD1L1, LIMS1, HS1BP3, DNPH1, TM4SF18, YY1AP1, TEX50, DAP3, SPATA2, TRAIP, OSBP2, GALK2, MTAP, MOCS3, DPM1, SMIM10L1, SIGLECL1, PRH1-TAS2R14, HEYL, CRPPA, CD84, CCDC174, BMS1,
SPDL1, FOXO3, MBTPS1, TPRA1, TBP, SRPK1, PSMB1, MCM2, SACK1E, NFE2L2, HACD1, GTF2F1, ARL14, PSMB4, GSN, TMEM126A, JADE2, CCSER2, ABCC5, MGST3, LDHA, CMAS, UTP25, HMBS, HACD2,
UCHL3, TOMM5, ROM1, EML3, RCL1, RHOBTB1, THAP1, DPYD, RPS15, FHL2, FCRLB, TCIM, NUBP1, WWOX, PSMA1, DSC3, INTS9, HMBOX1, ARPC3, NDUFS3, KBTBD4, IPO4, DENND2D, TNFSF9, PRPF38A,
ORC1, PIK3R3, UBE2A, HSPA6, PDXDC1, H4C3, CLUL1, THOC3, TAF1A, RPS15A, IQCH, AAGAB, ZC2HC1C, HSPH1, ACYP1, RBM27, GPBP1, EHD1, LSM6, ZCRB1, VSIG1, PPHLN1, PTCD3, POLR1A, OAS1,
GPR149, PDXK, DHRS2, TES, ITPKC, RCC1, XKR9, TVP23B, RHEB, LACTB2, AFAP1, TBC1D10B, MYL11, IFT52, HK1, OIP5, NUSAP1, C1orf226, KBTBD6, UQCRQ, GDF9, ARHGAP19, CSNK1G3, TRAPPC9, RAD51AP1
